fesoterodine
Homo sapiens, Probes & Drugs

Targets (5):
- CHRM4 (cholinergic receptor muscarinic 4): antagonist
- CHRM1 (cholinergic receptor muscarinic 1): antagonist; cellular pActivity 6.45
- CHRM5 (cholinergic receptor muscarinic 5): antagonist
- CHRM3 (cholinergic receptor muscarinic 3): antagonist; drug target
- CHRM2 (cholinergic receptor muscarinic 2): antagonist; biochemical pActivity 6.38
